vitamin D-dependent rickets, type 2
Homo sapiens, GenCC gene-disease validity submissions

Identifier: MONDO:0019642

Genes (1):
- VDR (vitamin D receptor): supportive (autosomal recessive, Orphanet) PMID:9284761
